nodular malignant melanoma
Homo sapiens, Harmonizome dataset DISEASES Text-mining Gene-Disease Association Evidence Scores

A melanoma that is characterized as highly aggressive and manifests as a uniform blue-black, blue-red, or amelanotic nodule. (Human Disease Ontology, DOID_10047)

Set type: disease
Association: gene-disease associations from automated text-mining of biomedical literature
Measurement: association by text-mining

Genes (69):
- NMS (neuromedin S)
- SEC23IP (SEC23 interacting protein)
- G3BP2 (G3BP stress granule assembly factor 2)
- ABCB5 (ATP binding cassette subfamily B member 5)
- IFNA8 (interferon alpha 8)
- CEP43 (centrosomal protein 43)
- DIS3 (DIS3 exosome endoribonuclease and 3'-5' exoribonuclease)
- EFNA1 (ephrin A1)
- MTAP (methylthioadenosine phosphorylase)
- USO1 (USO1 vesicle transport factor)
- ALDH7A1 (aldehyde dehydrogenase 7 family member A1)
- MCM4 (minichromosome maintenance complex component 4)
- XPR1 (xenotropic and polytropic retrovirus receptor 1)
- MIR191 (microRNA 191)
- TPD52 (tumor protein D52)
- HRAS (HRas proto-oncogene, GTPase)
- MMP16 (matrix metallopeptidase 16)
- MC1R (melanocortin 1 receptor)
- CENPF (centromere protein F)
- NES (nestin)
- NLRP1 (NLR family pyrin domain containing 1)
- BRAF (B-Raf proto-oncogene, serine/threonine kinase)
- TYR (tyrosinase)
- KRT15 (keratin 15)
- NRAS (NRAS proto-oncogene, GTPase)
- MIB1 (MIB E3 ubiquitin protein ligase 1)
- CDKN2A (cyclin dependent kinase inhibitor 2A)
- PROM1 (prominin 1)
- DMBT1 (deleted in malignant brain tumors 1)
- KIR2DL3 (killer cell immunoglobulin like receptor, two Ig domains and long cytoplasmic tail 3)
- TFAP2A (transcription factor AP-2 alpha)
- CDH3 (cadherin 3)
- KRAS (KRas proto-oncogene, GTPase)
- PTTG1 (PTTG1 regulator of sister chromatid separation, securin)
- CASP6 (caspase 6)
- PLA2G6 (phospholipase A2 group VI)
- IFNB1 (interferon beta 1)
- TP53 (tumor protein p53)
- KIR2DL1 (killer cell immunoglobulin like receptor, two Ig domains and long cytoplasmic tail 1)
- GNAQ (G protein subunit alpha q)
- ITGB3 (integrin subunit beta 3)
- MCOLN1 (mucolipin TRP cation channel 1)
- JUP (junction plakoglobin)
- ITGA6 (integrin subunit alpha 6)
- ZNF135 (zinc finger protein 135)
- FGFR4 (fibroblast growth factor receptor 4)
- PDPN (podoplanin)
- MITF (melanocyte inducing transcription factor)
- DSG3 (desmoglein 3)
- DSG1 (desmoglein 1)
- ITGA5 (integrin subunit alpha 5)
- ICAM1 (intercellular adhesion molecule 1)
- ID1 (inhibitor of DNA binding 1)
- C1QBP (complement C1q binding protein)
- LYVE1 (lymphatic vessel endothelial hyaluronan receptor 1)
- EPHA2 (EPH receptor A2)
- DES (desmin)
- IRF4 (interferon regulatory factor 4)
- APAF1 (apoptotic peptidase activating factor 1)
- GNA11 (G protein subunit alpha 11)
- MCAM (melanoma cell adhesion molecule)
- CCND3 (cyclin D3)
- MLANA (melan-A)
- NLRP3 (NLR family pyrin domain containing 3)
- CCND1 (cyclin D1)
- KITLG (KIT ligand)
- KIT (KIT proto-oncogene, receptor tyrosine kinase)
- CDC42 (cell division cycle 42)
- FGF2 (fibroblast growth factor 2)
